Signature: Intestine_Vozenin-Brotons04_119genes
Species: Homo sapiens
Database: GeneSigDB
Description: Table 3. Differentially Expressed Genes in Radiation Enteritis
Tissue: Intestine
Study organism: Human
Platform: Custom cDNA Array
Source paper: PMID 14982484, Table31

Genes (114):
- ACAN (aggrecan)
- ACE (angiotensin I converting enzyme)
- ADORA1 (adenosine A1 receptor)
- APC (APC regulator of Wnt signaling pathway)
- APOE (apolipoprotein E)
- APP (amyloid beta precursor protein)
- ATF1 (activating transcription factor 1)
- ATF4 (activating transcription factor 4)
- BGN (biglycan)
- BMP4 (bone morphogenetic protein 4)
- CASP10 (caspase 10)
- CCL5 (C-C motif chemokine ligand 5)
- CCNB1 (cyclin B1)
- CD27 (CD27 molecule)
- CD36 (CD36 molecule (CD36 blood group))
- CDH1 (cadherin 1)
- CHRNA6 (cholinergic receptor nicotinic alpha 6 subunit)
- CLU (clusterin)
- CNBP (CCHC-type zinc finger nucleic acid binding protein)
- COL1A2 (collagen type I alpha 2 chain)
- COL3A1 (collagen type III alpha 1 chain)
- COL4A2 (collagen type IV alpha 2 chain)
- COL6A3 (collagen type VI alpha 3 chain)
- COL8A1 (collagen type VIII alpha 1 chain)
- COMT (catechol-O-methyltransferase)
- CXCL2 (C-X-C motif chemokine ligand 2)
- DAD1 (defender against cell death 1)
- DBI (diazepam binding inhibitor, acyl-CoA binding protein)
- DDC (dopa decarboxylase)
- DDIT3 (DNA damage inducible transcript 3)
- DDR1 (discoidin domain receptor tyrosine kinase 1)
- DLG3 (discs large MAGUK scaffold protein 3)
- DLL1 (delta like canonical Notch ligand 1)
- DNASE1L1 (deoxyribonuclease 1 like 1)
- DPP4 (dipeptidyl peptidase 4)
- DSC1 (desmocollin 1)
- DSC2 (desmocollin 2)
- DSP (desmoplakin)
- DYNLL1 (dynein light chain LC8-type 1)
- EFCAB13 (EF-hand calcium binding domain 13)
- EFNB2 (ephrin B2)
- EPHA1 (EPH receptor A1)
- EPHB1 (EPH receptor B1)
- EPHB4 (EPH receptor B4)
- EVPL (envoplakin)
- FGF4 (fibroblast growth factor 4)
- FLI1 (Fli-1 proto-oncogene, ETS transcription factor)
- GABRE (gamma-aminobutyric acid type A receptor subunit epsilon)
- GABRP (gamma-aminobutyric acid type A receptor subunit pi)
- GPX1 (glutathione peroxidase 1)
- GRM5 (glutamate metabotropic receptor 5)
- GSK3A (glycogen synthase kinase 3 alpha)
- GSTT1 (glutathione S-transferase theta 1)
- HSPA1B (heat shock protein family A (Hsp70) member 1B)
- HSPB1 (heat shock protein family B (small) member 1)
- HTR3A (5-hydroxytryptamine receptor 3A)
- HYAL1 (hyaluronidase 1)
- IER2 (immediate early response 2)
- IGFBP2 (insulin like growth factor binding protein 2)
- IGFBP4 (insulin like growth factor binding protein 4)
- IGFBP5 (insulin like growth factor binding protein 5)
- IL1B (interleukin 1 beta)
- IL2RA (interleukin 2 receptor subunit alpha)
- ITGA2B (integrin subunit alpha 2b)
- ITGA5 (integrin subunit alpha 5)
- ITGAL (integrin subunit alpha L)
- ITGB2 (integrin subunit beta 2)
- ITGB4 (integrin subunit beta 4)
- JUN (Jun proto-oncogene, AP-1 transcription factor subunit)
- LAMB1 (laminin subunit beta 1)
- LAMC2 (laminin subunit gamma 2)
- MMP1 (matrix metallopeptidase 1)
- MMP12 (matrix metallopeptidase 12)
- MMP14 (matrix metallopeptidase 14)
- MMP2 (matrix metallopeptidase 2)
- MMP3 (matrix metallopeptidase 3)
- NEO1 (neogenin 1)
- NGFR (nerve growth factor receptor)
- NMBR (neuromedin B receptor)
- NOTCH1 (notch receptor 1)
- P2RX3 (purinergic receptor P2X 3)
- PCSK2 (proprotein convertase subtilisin/kexin type 2)
- POLA1 (DNA polymerase alpha 1, catalytic subunit)
- PPBP (pro-platelet basic protein)
- PSMC3 (proteasome 26S subunit, ATPase 3)
- PSME2 (proteasome activator subunit 2)
- PTGER4 (prostaglandin E receptor 4)
- PURA (purine rich element binding protein A)
- RASGRF1 (Ras protein specific guanine nucleotide releasing factor 1)
- RHOB (ras homolog family member B)
- RHOC (ras homolog family member C)
- RHOD (ras homolog family member D)
- RHOQ (ras homolog family member Q)
- RPL6 (ribosomal protein L6)
- RPS6KA1 (ribosomal protein S6 kinase A1)
- RPSA (ribosomal protein SA)
- SERPINE1 (serpin family E member 1)
- SOD1 (superoxide dismutase 1)
- SPARC (secreted protein acidic and cysteine rich)
- SSTR2 (somatostatin receptor 2)
- SUB1 (SUB1 regulator of transcription)
- TCF7L2 (transcription factor 7 like 2)
- TIMP1 (TIMP metallopeptidase inhibitor 1)
- TIMP2 (TIMP metallopeptidase inhibitor 2)
- TMSB4X (thymosin beta 4 X-linked)
- TNC (tenascin C)
- TNF (tumor necrosis factor)
- TNFRSF1A (TNF receptor superfamily member 1A)
- TNK1 (tyrosine kinase non receptor 1)
- TSC2 (TSC complex subunit 2)
- VCAN (versican)
- YBX3 (Y-box binding protein 3)
- ZFP36L1 (ZFP36 like 1 zinc finger CCCH-type)
- ZYX (zyxin)
